PMC5294813 F3
Homo sapiens, Enrichr library PFOCR Pathways 2023

Study: PMC5294813
Set type: genes read from a pathway figure of a published paper
Resource: https://pfocr.wikipathways.org/

Genes (9):
- BAX (BCL2 associated X, apoptosis regulator)
- IFNG (interferon gamma)
- IRF1 (interferon regulatory factor 1)
- IRF9 (interferon regulatory factor 9)
- JAK1 (Janus kinase 1)
- PIAS1 (protein inhibitor of activated STAT 1)
- SOCS1 (suppressor of cytokine signaling 1)
- STAT1 (signal transducer and activator of transcription 1)
- TYK2 (tyrosine kinase 2)
